Gene set: MP_ABNORMAL_MAJOR_SALIVARY_GLAND_MORPHOLOGY
Species: Mus musculus
Database: MSigDB 2026.2.Mm, Mammalian Phenotype Ontology
Description: any structural anomaly of the three largest glands of the oral cavity that secrete most of the saliva, including the parotid, submandibular, and sublingual glands
Exact source: MP:0003792

Members (39):
- Bhlha15 (basic helix-loop-helix family, member a15)
- Btbd7 (BTB domain containing 7)
- Ccr7 (C-C motif chemokine receptor 7)
- Cftr (CF transmembrane conductance regulator)
- Coro1c (coronin, actin binding protein 1C)
- Crim1 (cysteine rich transmembrane BMP regulator 1)
- E2f1 (E2F transcription factor 1)
- Ece1 (endothelin converting enzyme 1)
- Edn1 (endothelin 1)
- Ednra (endothelin receptor type A)
- Egfr (epidermal growth factor receptor)
- Fas (Fas cell surface death receptor)
- Fgf10 (fibroblast growth factor 10)
- Fgfr2 (fibroblast growth factor receptor 2)
- Gnptab (N-acetylglucosamine-1-phosphate transferase, alpha and beta subunits)
- Hs3st3a1 (heparan sulfate (glucosamine) 3-O-sulfotransferase 3A1)
- Hs3st3b1 (heparan sulfate (glucosamine) 3-O-sulfotransferase 3B1)
- Kcnn4 (potassium intermediate/small conductance calcium-activated channel, subfamily N, member 4)
- Mmp14 (matrix metallopeptidase 14 (membrane-inserted))
- Muc19 (mucin 19)
- Nfib (nuclear factor I/B)
- Nkx2-3 (NK2 homeobox 3)
- Pax6 (paired box 6)
- Pitx1 (paired-like homeodomain transcription factor 1)
- Prdm16 (PR domain containing 16)
- Ret (ret proto-oncogene)
- Rpgrip1l (Rpgrip1-like)
- Rrm2b (ribonucleotide reductase M2 B (TP53 inducible))
- Rxra (retinoid X receptor alpha)
- Satb2 (special AT-rich sequence binding protein 2)
- Sec23b (SEC23 homolog B, COPII coat complex component)
- Sh3pxd2a (SH3 and PX domains 2A)
- Shh (sonic hedgehog signaling molecule)
- Six1 (sine oculis-related homeobox 1)
- Tfcp2l1 (transcription factor CP2-like 1)
- Tk1 (thymidine kinase 1)
- Traf3ip2 (TRAF3 interacting protein 2)
- Twsg1 (twisted gastrulation BMP signaling modulator 1)
- Unk (unkempt family zinc finger)
